# inviable tapered cell

Organism: Schizosaccharomyces pombe
Source: PomBase single-locus phenotype annotations

A cell morphology phenotype in which a cell is inviable, and tapers at one end to a diameter smaller than the other. The cell diameter at the narrow end is smaller than that of a wild-type cell.

Genes whose perturbation gives this phenotype (1):
- rsm23 (mitochondrial 37S ribosomal protein mS29): rsm23delta (deletion, microscopy) PMID:23697806

Further genes annotated to more specific terms (135):
tim14, msw1, mrp11, msf1, tom20, tim50, mrp21, coq10, mrpl20, mtf1, mrpl1, mrps16, mrp4, mrps8, rsm25, mrp2, mam33, SPOM_SPBC1861.05, pgs1, msm1, rrg8, mrp5, mrps12, gta1, mrpl23,
crd1, erv1, SPOM_SPCC576.06C, fol3, mrpl10, vrs2, SPOM_SPBC24C6.03, mrps17, mrpl38, rsm24, tom22, mgm101, rsm18, tam41, mia40, tim9, bot1, ups1, mrps18, SPOM_SPAPB17E12.09, mrpl15, mrp7, mrp20, sam50, img1,
lyr3, hsp78, mrpl33, rpo41, rim1, mrpl6, mrpl37, mtg2, dar2, slm3, trz2, mef1, mrpl28, pir2, mrpl35, isa1, mrpl3, mrpl19, mtx2, rtc6, pgr1, rsm27, tuf1, nam9, rsm10,
ggc1, SPOM_SPAC4G8.09, mrpl27, mrpl24, tim10, mrpl16, mrpl22, SPOM_SPAPB24D3.06C, mrp10, mrm202, mrps26, mdm35, oxa102, mrpl31, rml2, mrx14, SPOM_SPBC15D4.11C, rsm7, mse1, mti2, mhr1, SPOM_SPBC3H7.04, jac1, mrpl25, mrpl9,
sws2, SPOM_SPAC24C9.09, gta3, oct1, tim54, ceo2, SPOM_SPAC30C2.03, mrpl12, slm5, rim2, ism1, mrps9, til1, mrp51, mrpl7, mrpl8, grx4, rsm19, lyr2, mdj1, tho1, mrpl40, dia4, ugo1, msk1,
mrpl32, mrpl4, gta2, mrpl17, yml6, aco2, isd11, mrps28, cym1, mrp17

Identifier: FYPO:0002109
Synonyms: inviable bottle-shaped cell; inviable bottle/skittle cell; lethal; tapered cell; skittle-inviable shaped cell
Parent terms: is a inviable cell; is a tapered vegetative cell
Child terms with annotated genes: inviable tapered vegetative cell (135)
